Organism: Homo sapiens
Source: Harmonizome dataset Phosphosite Textmining Biological Term Annotations
Set type: biological term
Association: protein-biological term associations by occurrence of biological term in abstracts of publications describing phosphosite on protein
Measurement: association by text-mining

Genes (274):
WIPF1, IL2RB, RELA, PAG1, MAPK9, DGKA, CDC25A, FRK, SH2B3, KRAS, PAK1, FCGR2C, NFATC3, CHUK, CD28, HLA-A, SNRNP70, IL7R, DBNL, PRKD1, TRAF1, LCP1, G3BP1, SDCBP, IL16,
CEACAM1, MIF, SWAP70, CFL1, DAPP1, PRKCB, ADD1, MAPK3, IKBKB, PXN, CD5, FOXO1, RPS6KA5, REL, DPYSL2, IRF4, NFKBIB, CD4, RUNX1, EIF4EBP1, H3C1, CD22, MYC, ITGB7, CD3E,
TEC, CTLA4, ATM, FCGR2A, CASP9, CAV1, FYB1, RASGRP3, RAPGEF2, MCM3AP, LIME1, NBN, POLR2A, PLCG1, DOK2, ZC3HC1, DCLRE1C, RELB, CSF2RB, H2AX, STAT3, EEF2, NCF2, RB1, IRF5,
PTPN18, BMF, WAS, CDKN1B, EGFR, SLAMF1, CORO1A, ITGA4, VCP, ACP1, DCK, SFPQ, GCSAM, CD37, NFATC1, BCL2, FCRL6, HAVCR1, CDK9, FOXO3, CHEK1, BLNK, IRF8, RPS6, PHB2,
ITPR1, SASH3, H2BC15, CHEK2, TP53BP1, MAPK11, PPP1CA, TGFBR2, PLCG2, SIT1, GAB2, CSF1R, SHC1, ID3, CAMK4, SPI1, PTEN, RASGRP1, MET, PTPRC, IKZF1, PRKAR2B, RPA2, BAD, PTPRA,
PRKD2, FCRL4, STAT1, ELF1, NFKB1, PRKCA, DOK1, HAVCR2, IL2RA, CCR5, CDH5, CDK2, ETS1, LIMK2, CD247, SPN, GSK3B, BTK, CHN2, SRF, BCL6, ANP32B, PRKCQ, RAPGEF1, PTK2B,
STAT6, CD79A, CD6, CDC25C, CD3G, BCL10, PRKAA2, ZAP70, MAPKAPK2, CBL, NR3C1, MAPK6, GCH1, CASP8, STMN1, TLX1, PTK2, POU2AF1, LIMK1, STK17B, CSK, MAP3K8, RAG2, PRKAA1, ATF2,
SH3BP2, PPP1R12A, FCGR2B, APOBEC3G, ICOS, ITGB2, LAT, LYN, LCP2, MAPK1, BIRC5, NFKBIA, H3-3B, ITK, IGF1R, NR2F6, RPS6KA1, GSK3A, EZR, STAT5B, AKT1, VAV3, VAV1, LILRB2, PPP2CA,
ICAM3, FYN, BCL2L11, GTF2I, STK11, RDX, CDK1, DUSP3, TCF3, CD84, STOML2, SYK, IRS1, MAPK8, KCNN4, MARCKSL1, POLR1G, SMC1A, NFATC2, JAK1, IL6ST, CD40, ITCH, LY9, CD74,
CREB1, ICAM1, TRIM28, CTNNB1, PTPN7, SP1, PIK3AP1, INPP5D, NR4A1, CD19, BLK, CARD11, STAT4, RAG1, MSN, PTMA, NCF1, TP53, IL1R1, PTPN6, STAT5A, SLC9A1, MYH9, MAPK14, HCLS1,
SLC3A2, CCND3, PAK3, ILF3, CD163L1, LPXN, TERF1, FADD, AICDA, BRAF, SAMSN1, CBLB, MAP4K1, EEF2K, MAP2K1, PTPN22, HSH2D, RPS6KB1, LCK, MAP2K2, SIVA1, SRC, SKAP1, F11R

Gene set: t-lymphocytes
